Organism: Homo sapiens
Source: Harmonizome dataset COSMIC Cell Line Gene Mutation Profiles
Set type: cell line
Association: gene-cell line associations by mutation of gene in cell line
Measurement: gene mutation by data aggregation

Genes (653):
AACS, ABCA13, ABCA4, ABCC6, ABCF2, ACIN1, ACSM3, ACSM4, ACTR10, ADGRG4, ADPRH, AHNAK2, AIPL1, AKAP7, AKR1C8, AKR1D1, AKT1, ALDH3B2, ALLC, AMELX, ANGEL1, ANKRD13A, ANKRD26, ANKRD36C, ANTXR2,
AP2A2, APAF1, ARFGEF1, ARFGEF3, ARHGAP36, ARHGAP42, ARNT2, ASPRV1, ATG4D, ATP10D, ATP13A4, ATP1A2, ATR, ATXN3, AXDND1, BAHCC1, BANF2, BCAM, BCL11A, BCL6, BCORL1, BEND6, BFAR, BSN, CACNA1G,
CADPS2, CAMSAP1, CAMTA2, CARMIL2, CCDC80, CCDC81, CCDC88C, CCDC92, CCNB3, CD101, CD163L1, CD200R1, CD302, CD58, CD6, CD80, CD99L2, CDC37L1, CDH17, CDH23, CDHR2, CDK5, CDKAL1, CDKN1A, CEACAM4,
CEP162, CEP295, CEP350, CFAP43, CFAP73, CFAP92, CHD7, CHD8, CHL1, CHPF, CHRM4, CHST10, CHST8, CILP, CLEC18B, CLEC7A, CLRN1, CLVS1, CMKLR2, CNTLN, CNTNAP5, COL13A1, COL15A1, COL26A1, COL28A1,
COL5A2, COL6A1, COL6A2, COL7A1, COL9A3, COX10, CR2, CSMD3, CSNK1D, CSPG4, CST5, CTNNA1, CTSW, CUEDC1, CUL5, CUX1, CYP11B1, CYP4A22, CYP51A1, CYTH2, D2HGDH, DAOA, DAXX, DCSTAMP, DDX11,
DEGS1, DGKH, DHX57, DIO3, DLAT, DLEC1, DLGAP4, DMKN, DMXL2, DNAH10, DNAH12, DNAH14, DNAH7, DNAI1, DNAJC1, DNAJC6, DNER, DNMBP, DOCK2, DOCK4, DOCK7, DRAM2, DSCAML1, ECEL1, EHHADH,
EIF2A, EIF2B5, EIF4E1B, ELAPOR2, ELN, ELP4, EMC3, EME1, ENAH, ENG, EOGT, EPB41L4B, EPB42, EPC1, ERBB4, ERC1, ERICH6B, ESS2, EVI5, EVI5L, EVPL, EXT1, FAM120B, FAM169BP, FAM204A,
FAM20A, FAM221B, FBXL18, FBXO15, FBXO42, FCGBP, FCGR3A, FDXACB1, FGF19, FGFR1OP2, FGFR2, FGL2, FMR1, FOCAD, FOLH1, FOXI2, FPGT, FRG2C, FSTL5, FUT2, GABRA3, GBF1, GCNT3, GDAP2, GDF2,
GFER, GFRA1, GFRAL, GGA1, GGT5, GIT1, GJA8, GOLT1A, GPAT2, GPATCH3, GPC4, GRAMD4, GRHL3, GRIA1, GRID1, GRK5, GRM3, GRM5, GRM6, GSDME, GSE1, GTF2H4, GTF3C1, GTPBP4, H1-10,
HAL, HAS1, HELZ2, HIPK1, HIVEP3, HKDC1, HLA-C, HMCN1, HNF4G, HNRNPD, HOXA1, HOXC11, HOXD9, HS3ST3B1, HS6ST1, HSD17B14, HSF4, HSPG2, HTT, HYDIN, IFNGR1, IGF2BP1, IGFN1, IGSF9B, IL12RB2,
INTS1, IQCE, ITGA10, ITGA8, ITGAE, ITGAV, ITGB2, ITGBL1, ITPR1, IVNS1ABP, JPH2, KBTBD2, KCNAB1, KCNC2, KCNH8, KCNK13, KCNQ2, KEL, KIAA0513, KIF13A, KIF21A, KIF4B, KIFBP, KLHDC1, KMO,
KNDC1, KNTC1, KPNA2, KRAS, KRT13, KRTAP10-6, L1CAM, L3MBTL4, LACRT, LAG3, LAMA2, LAMA5, LAMC1, LAMTOR5, LAT2, LDHAL6B, LEPR, LHPP, LIG3, LOXL2, LRCH2, LRG1, LRP1B, LRP3, LRP5L,
LRPPRC, LRRC23, LRRC36, LRRC37B, LRRC42, LRRC47, LRRK2, LTN1, LYST, MAB21L2, MAF, MAGEC1, MAGEC3, MAP1A, MAP3K4, MAP4, MAST2, MATK, MBNL3, MC3R, MCOLN1, MED1, MEFV, MEP1B, MFSD1,
MFSD6, MGA, MGAM, MGAT4C, MLLT3, MORC1, MRPL12, MRPL23, MRPL3, MTA2, MTMR2, MUC17, MUC19, MUC2, MUC5AC, MUC5B, MYH1, MYH9, MYLK, MYO15A, MYO1F, MYOCD, MYOF, MYOM2, MYRIP,
MYSM1, NAA80, NAALADL2, NAB1, NAV1, NAV2, NCAPD3, NCF2, NCOR1, NDUFA12, NDUFA7, NDUFB5, NEFH, NFIA, NHSL1, NIBAN2, NIPA2, NIPSNAP1, NLRP9, NMS, NOC2L, NOL8, NOTCH3, NPTX2, NR0B1,
NRIP1, NSUN2, NVL, NXPE2, OBSCN, OCM2, OPN4, OR13C8, OR2A25, OR2AG1, OR2AP1, OR2T2, OR2W3, OR4B1, OR4M1, OR51T1, OR5D16, OR6C65, OR7A2P, OSBPL3, OTOG, PAF1, PALM, PARG, PASD1,
PCDH12, PCDHA6, PCDHB12, PCDHB13, PCDHB15, PCDHB2, PCDHB6, PCDHB7, PCMTD1, PCSK6, PDE1C, PDE4B, PDZD2, PES1, PICALM, PIDD1, PIGX, PIK3CB, PIK3R1, PITPNB, PKHD1, PLA1A, PLA2G4E, PLB1, PLCB2,
PLCB3, PLD2, PLEC, PLEKHM3, PLPP3, PLXNC1, PMFBP1, PNPLA6, POLE, POLR3A, POR, PPA2, PPARD, PPP1R3D, PPP1R9A, PPP2R1A, PPP2R3A, PPP6R3, PPT2, PRDM15, PRKCA, PRKCD, PRMT2, PRPF38B, PRPF39,
PRSS37, PSME4, PTCH2, PTGFR, PXYLP1, RAB3D, RAB3IP, RAC2, RAD54L, RANBP3L, RAPH1, RASL11B, RASSF2, RB1CC1, RBM15, REPS1, RFWD3, RGL1, RIF1, RIMKLB, RIMS2, RIPOR1, RIPOR3, RNASEL, RNF220,
ROBO1, ROS1, RPL38, RPL41, RPS3, RRBP1, RSPH4A, RTBDN, RTKN, RUFY1, RUNDC3B, RXFP3, RXYLT1, SACS, SAE1, SASH1, SCARF1, SCIN, SCTR, SDR42E1, SEC16A, SEC23IP, SEMA3G, SEPTIN12, SERF2,
SERPINB10, SETD2, SFXN3, SGIP1, SGK2, SH3PXD2A, SHTN1, SIMC1, SLC12A1, SLC12A3, SLC12A5, SLC13A5, SLC14A2, SLC1A2, SLC22A6, SLC26A11, SLC26A3, SLC35E1, SLC3A1, SLC46A1, SLCO1B3, SLITRK6, SMARCA2, SMARCC1, SMCHD1,
SMG7, SNAP91, SNAPC4, SNRNP200, SNRPN, SNTG2, SORCS1, SP4, SPAG16, SPARCL1, SPATA31B1P, SPATA31D1, SPATA31D4, SPEG, SPNS3, SPRED2, SPTBN1, SPTBN5, SRMS, SSBP4, STAR, STARD3NL, STARD9, STIM2, SUFU,
SYDE2, SYNE1, SYNPO2L, TACC3, TBC1D1, TBC1D31, TC2N, TDRD7, TEKT3, TENM1, THBS3, TIAM1, TIGD6, TLX3, TM9SF2, TMBIM6, TMED5, TMEM168, TMEM81, TMEM92, TMPRSS5, TMPRSS7, TMTC4, TNNT1, TNXB,
TONSL, TOX4, TP53, TP53BP2, TPCN1, TPO, TPPP3, TPTE2, TRAF4, TRAK1, TRDN, TRIM11, TRIM46, TRIM73, TRMT2B, TRPM3, TSC22D4, TSKS, TTC39A, TTLL10, TUBA1B, TUBG1, TUBGCP6, TWF1, TXNDC12,
U2SURP, UBE2T, UHRF1, UIMC1, UMOD, UNC5D, UNC79, USH2A, USP19, USP9X, VARS1, VPS13B, VPS16, VWA3A, VWA8, VWF, WDR46, WDR54, WNK2, WT1, XAB2, XCR1, YIF1A, ZBTB11, ZC3H3,
ZC3H4, ZDHHC7, ZFHX4, ZFPM1, ZNF185, ZNF213, ZNF268, ZNF28, ZNF365, ZNF43, ZNF439, ZNF479, ZNF502, ZNF512B, ZNF518B, ZNF563, ZNF609, ZNF671, ZNF682, ZNF7, ZNF724, ZNF772, ZNF778, ZNF844, ZNF846,
ZNG1A, ZSCAN32, ZXDA

Gene list: ISHIKAWA(HERAKLIO)02ER-
